pthrp
Homo sapiens, Harmonizome dataset GeneRIF Biological Term Annotations

Set type: biological term
Association: gene-biological term associations from literature-supported statements describing functions of genes
Measurement: association by literature curation

Genes (46):
- ADAMTS12 (ADAM metallopeptidase with thrombospondin type 1 motif 12)
- ADAMTS7 (ADAM metallopeptidase with thrombospondin type 1 motif 7)
- AKR1C3 (aldo-keto reductase family 1 member C3)
- AKT1 (AKT serine/threonine kinase 1)
- AR (androgen receptor)
- AREG (amphiregulin)
- ARRB1 (arrestin beta 1)
- BMP6 (bone morphogenetic protein 6)
- CALCA (calcitonin related polypeptide alpha)
- CASR (calcium sensing receptor)
- CCN2 (cellular communication network factor 2)
- CCND1 (cyclin D1)
- CCR1 (C-C motif chemokine receptor 1)
- CTNNBIP1 (catenin beta interacting protein 1)
- CXCL8 (C-X-C motif chemokine ligand 8)
- DKK1 (dickkopf Wnt signaling pathway inhibitor 1)
- DSG3 (desmoglein 3)
- EGFR (epidermal growth factor receptor)
- ELAVL1 (ELAV like RNA binding protein 1)
- EPCAM (epithelial cell adhesion molecule)
- EPO (erythropoietin)
- ETS1 (ETS proto-oncogene 1, transcription factor)
- EZR (ezrin)
- FGFR3 (fibroblast growth factor receptor 3)
- GRN (granulin precursor)
- GSK3B (glycogen synthase kinase 3 beta)
- IL6 (interleukin 6)
- ITGA5 (integrin subunit alpha 5)
- ITGA6 (integrin subunit alpha 6)
- ITGB4 (integrin subunit beta 4)
- JUN (Jun proto-oncogene, AP-1 transcription factor subunit)
- KDR (kinase insert domain receptor)
- MAPK1 (mitogen-activated protein kinase 1)
- MAPK3 (mitogen-activated protein kinase 3)
- MIR126 (microRNA 126)
- MIR33A (microRNA 33a)
- MMP13 (matrix metallopeptidase 13)
- PTH (parathyroid hormone)
- PTH1R (parathyroid hormone 1 receptor)
- PTHLH (parathyroid hormone like hormone)
- ROCK1 (Rho associated coiled-coil containing protein kinase 1)
- RUNX2 (RUNX family transcription factor 2)
- STAMBPL1 (STAM binding protein like 1)
- TGFB1 (transforming growth factor beta 1)
- TNFSF11 (TNF superfamily member 11)
- VEGFA (vascular endothelial growth factor A)
